microRNA set: negative regulation of glomerulus development (GO:0090194)
Species: Mus musculus
Database: miEAA, GO Annotations indirect mature

microRNAs (3):
- mmu-miR-106b-5p
- mmu-miR-20a-5p
- mmu-miR-17-5p
